Set: Ileus
Species: Homo sapiens
Database: Enrichr library Jensen DISEASES
Set type: genes associated with a disease
Resource: http://diseases.jensenlab.org/

Genes (12):
- GHSR (growth hormone secretagogue receptor)
- HTR4 (5-hydroxytryptamine receptor 4)
- IL6 (interleukin 6)
- MLN (motilin)
- MLNR (motilin receptor)
- MPO (myeloperoxidase)
- PRRG2 (proline rich and Gla domain 2)
- PTGS2 (prostaglandin-endoperoxide synthase 2)
- SLC26A9 (solute carrier family 26 member 9)
- TRAPPC6B (trafficking protein particle complex subunit 6B)
- TYMP (thymidine phosphorylase)
- ZBP1 (Z-DNA binding protein 1)
